Organism: Rattus norvegicus
Source: Rat Genome Database disease ontology annotations
Evidence codes: ISO sequence orthology

Genes annotated directly (1):
- Scnn1g (sodium channel epithelial 1 subunit gamma): ISO from OMIM; ISO from ClinVar PMID:10391210

Disease: Liddle Syndrome 2
Identifier: DOID:9007420
Synonyms: LIDLS2
Parent terms: is a Liddle syndrome
